# PD219036

Organism: Homo sapiens
Source: Probes & Drugs

Targets (6):
- FGFR2 (fibroblast growth factor receptor 2): biochemical pActivity 8.47
- FGFR3 (fibroblast growth factor receptor 3): biochemical pActivity 8.46
- FGFR1 (fibroblast growth factor receptor 1): biochemical pActivity 8.85
- FGFR4 (fibroblast growth factor receptor 4): biochemical pActivity 7.89
- SRC (SRC proto-oncogene, non-receptor tyrosine kinase): biochemical pActivity 6.52
- KDR (kinase insert domain receptor): biochemical pActivity 6.92
